Organism: Homo sapiens
Source: Probes & Drugs

Targets (6):
- CTSG (cathepsin G): biochemical pActivity 6.7
- F2 (coagulation factor II, thrombin): biochemical pActivity 5.52
- KLK14 (kallikrein related peptidase 14): biochemical pActivity 5.82
- KLK5 (kallikrein related peptidase 5): biochemical pActivity 6.22
- KLK7 (kallikrein related peptidase 7): biochemical pActivity 6.74
- PRSS1 (serine protease 1): biochemical pActivity 5.75

Compound: Z223457004
